Organism: Rattus norvegicus
Source: Alliance of Genome Resources disease annotations
Evidence codes: IAGP association of genotype and phenotype; IDA direct assay; IEA electronic annotation; IEP expression pattern; IMP mutant phenotype

Associated genes (123):
- Cd36 (CD36 molecule): implicated via orthology, IEA based on CD36 (Hsa)
- Il6st (interleukin 6 cytokine family signal transducer): implicated, IDA PMID:8843746
- Serpinf2 (serpin family F member 2): marker via orthology, IEA based on SERPINF2 (Hsa) | marker, IEP PMID:2313941
- Tgfb1 (transforming growth factor, beta 1): marker, IEP PMID:19001732 | implicated, IDA PMID:16834981
- Sod3 (superoxide dismutase 3): implicated via orthology, IEA based on SOD3 (Hsa)
- Hp (haptoglobin): marker via orthology, IEA based on HP (Hsa)
- F3 (coagulation factor III, tissue factor): marker via orthology, IEA based on F3 (Hsa)
- Acacb (acetyl-CoA carboxylase beta): marker, IEP PMID:26394137
- Mif (macrophage migration inhibitory factor): marker, IEP PMID:9158105
- Vegfa (vascular endothelial growth factor A): marker via orthology, IEA based on VEGFA (Hsa)
- Mttp (microsomal triglyceride transfer protein): marker, IEP PMID:12191589
- Fgf2 (fibroblast growth factor 2): marker via orthology, IEA based on FGF2 (Hsa)
- Apoc3 (apolipoprotein C3): implicated via orthology, IEA based on APOC3 (Hsa)
- Hmbs (hydroxymethylbilane synthase): marker via orthology, IEA based on HMBS (Hsa)
- Srebf2 (sterol regulatory element binding transcription factor 2): implicated via orthology, IEA based on SREBF2 (Hsa) | marker, IEP PMID:16741953
- Pappa (pappalysin 1): marker via orthology, IEA based on PAPPA (Hsa)
- Cftr (CF transmembrane conductance regulator): implicated via orthology, IEA based on CFTR (Hsa)
- Acaca (acetyl-CoA carboxylase alpha): marker, IEP PMID:26394137
- Ppargc1b (PPARG coactivator 1 beta): marker, IEP PMID:26394137
- Apoc2 (apolipoprotein C2): marker via orthology, IEA based on APOC2 (Hsa) | implicated via orthology, IEA based on APOC2 (Hsa)
- Lpl (lipoprotein lipase): implicated via orthology, IEA based on LPL (Hsa) | implicated, IDA PMID:29931882; IDA PMID:11016888
- Rgn (regucalcin): implicated, IMP PMID:15375596
- Bche (butyrylcholinesterase): marker via orthology, IEA based on BCHE (Hsa)
- Sdc1 (syndecan 1): implicated, IMP PMID:17403197
- Gfpt1 (glutamine fructose-6-phosphate transaminase 1): implicated via orthology, IEA based on GFPT1 (Hsa) | marker, IEP PMID:16555472
- Cd40lg (CD40 ligand): marker via orthology, IEA based on CD40LG (Hsa) | implicated, IDA PMID:26950185 | marker, IEP PMID:21574786
- Mtor (mechanistic target of rapamycin kinase): implicated, IMP PMID:20566415
- Smarcd1 (SWI/SNF related BAF chromatin remodeling complex subunit D1): marker, IEP PMID:24615205
- Pon1 (paraoxonase 1): marker, IEP PMID:23644946 | implicated via orthology, IEA based on PON1 (Hsa) | implicated, IDA PMID:11015468
- Dgat2 (diacylglycerol O-acyltransferase 2): marker, IEP PMID:26394137
- Ahr (aryl hydrocarbon receptor): marker, IEP PMID:23644946
- Hsd11b1 (hydroxysteroid 11-beta dehydrogenase 1): marker, IEP PMID:14697232
- Cyp1a1 (cytochrome P450, family 1, subfamily a, polypeptide 1): marker, IEP PMID:23644946
- Sod2 (superoxide dismutase 2): implicated via orthology, IEA based on SOD2 (Hsa)
- Abcg8 (ATP binding cassette subfamily G member 8): implicated via orthology, IEA based on ABCG8 (Hsa)
- Nr4a1 (nuclear receptor subfamily 4, group A, member 1): implicated, IMP PMID:24722447; IMP (Nr4a1<m1Mcwi>) PMID:24722447
- Cyp51 (cytochrome P450, family 51): marker, IEP PMID:16472823
- Casp9 (caspase 9): marker, IEP PMID:24484682
- Apoa4 (apolipoprotein A4): implicated via orthology, IEA based on APOA4 (Hsa)
- Lamc1 (laminin subunit gamma 1): implicated via orthology, IEA based on LAMC1 (Hsa)
- Ppbp (pro-platelet basic protein): marker via orthology, IEA based on PPBP (Hsa)
- Fasn (fatty acid synthase): marker, IEP PMID:26394137
- Hspd1 (heat shock protein family D (Hsp60) member 1): implicated via orthology, IEA based on HSPD1 (Hsa)
- Mlycd (malonyl-CoA decarboxylase): marker, IEP PMID:26394137
- Hnf1a (HNF1 homeobox A): implicated via orthology, IEA based on HNF1A (Hsa)
- Lipe (lipase E, hormone sensitive type): implicated, IDA PMID:11016888
- Fabp2 (fatty acid binding protein 2): implicated via orthology, IEA based on FABP2 (Hsa)
- Ppargc1a (PPARG coactivator 1 alpha): marker, IEP PMID:26394137
- Apoe (apolipoprotein E): implicated via orthology, IEA based on APOE (Hsa) | implicated, IDA PMID:22762542; IMP PMID:29459263; IMP PMID:30796231; 1 more
- Gckr (glucokinase regulator): implicated via orthology, IEA based on GCKR (Hsa)
- Mlxipl (MLX interacting protein-like): implicated via orthology, IEA based on MLXIPL (Hsa) | marker, IEP PMID:26394137
- Rps12 (ribosomal protein S12): marker, IEP PMID:25294893
- Nos3 (nitric oxide synthase 3): marker, IEP PMID:17895290; IEP PMID:17824809
- Tlr2 (toll-like receptor 2): marker via orthology, IEA based on TLR2 (Hsa)
- Tlr4 (toll-like receptor 4): marker via orthology, IEA based on TLR4 (Hsa)
- Xbp1 (X-box binding protein 1): marker, IEP PMID:26394137
- Mmp9 (matrix metallopeptidase 9): marker via orthology, IEA based on MMP9 (Hsa)
- Hspd1l1 (heat shock protein family D (Hsp60) member 1 like 1): implicated via orthology, IEA based on HSPD1 (Hsa)
- Csf1 (colony stimulating factor 1): marker, IEP PMID:9158105
- Cyp7a1 (cytochrome P450 family 7 subfamily A member 1): marker, IEP PMID:16472823
- Adipoq (adiponectin, C1Q and collagen domain containing): implicated via orthology, IEA based on ADIPOQ (Hsa) | marker, IEP PMID:24308182
- Kl (Klotho): implicated, IDA PMID:10892340
- Apob (apolipoprotein B): marker, IEP PMID:16581047; IEP PMID:8121310 | implicated via orthology, IEA based on APOB (Hsa)
- Lepr (leptin receptor): implicated, IAGP PMID:14756693; IAGP PMID:20606728
- Scd (stearoyl-CoA desaturase): marker, IEP PMID:26394137
- Abca1 (ATP binding cassette subfamily A member 1): marker, IEP PMID:17026988; IEP PMID:23185768; IEP PMID:24619822
- Alpl (alkaline phosphatase, biomineralization associated): marker, IEP PMID:17403193
- Ahsg (alpha-2-HS-glycoprotein): marker via orthology, IEA based on AHSG (Hsa)
- Apoc1 (apolipoprotein C1): marker via orthology, IEA based on APOC1 (Hsa)
- Ada (adenosine deaminase): marker, IEP PMID:30679022; IEP PMID:30280312
- Slc27a1 (solute carrier family 27 member 1): marker, IEP PMID:15281014
- Apoa2 (apolipoprotein A2): implicated via orthology, IEA based on APOA2 (Hsa)
- G6pd (glucose-6-phosphate dehydrogenase): marker, IEP PMID:21966115; IEP PMID:22947172
- Npy (neuropeptide Y): implicated via orthology, IEA based on NPY (Hsa)
- Lta (lymphotoxin alpha): implicated via orthology, IEA based on LTA (Hsa)
- Gpx3 (glutathione peroxidase 3): implicated via orthology, IEA based on GPX3 (Hsa)
- Cpb2 (carboxypeptidase B2): marker via orthology, IEA based on CPB2 (Hsa)
- Trpm1 (transient receptor potential cation channel, subfamily M, member 1): implicated via orthology, IEA based on TRPM1 (Hsa)
- Acot1 (acyl-CoA thioesterase 1): implicated, IDA PMID:23994635
- Gsr (glutathione-disulfide reductase): marker, IEP PMID:24770475 | implicated, IDA PMID:24120393
- Ccl12 (C-C motif chemokine ligand 12): implicated via orthology, IEA based on CCL2 (Hsa)
- F7 (coagulation factor VII): marker, IEP PMID:11776312 | marker via orthology, IEA based on F7 (Hsa)
- Casp3 (caspase 3): marker, IEP PMID:24484682
- Apobec1 (apolipoprotein B mRNA editing enzyme catalytic subunit 1): implicated, IDA PMID:11116209
- Ldlr (low density lipoprotein receptor): implicated, IMP PMID:27378433; IMP (Ldlr<em1Dlli>) PMID:29459263; IMP PMID:29459263; 3 more | marker via orthology, IEA based on LDLR (Hsa) | marker, IEP PMID:16741953; IEP PMID:20028367
- Itih4 (inter-alpha-trypsin inhibitor heavy chain 4): implicated via orthology, IEA based on ITIH4 (Hsa)
- Lep (leptin): implicated, IMP (Lep<em1Sage>) PMID:22948215; IMP PMID:22948215 | marker, IEP PMID:17671736
- Acp1 (acid phosphatase 1): implicated via orthology, IEA based on ACP1 (Hsa)
- Cyp2e1 (cytochrome P450, family 2, subfamily e, polypeptide 1): marker, IEP PMID:23002367
- Itgam (integrin subunit alpha M): marker via orthology, IEA based on ITGAM (Hsa)
- Hmgcr (3-hydroxy-3-methylglutaryl-CoA reductase): implicated, IDA PMID:17250646 | marker, IEP PMID:24619822 | implicated via orthology, IEA based on HMGCR (Hsa)
- Abcb1b (ATP-binding cassette, sub-family B member 1B): implicated via orthology, IEA based on ABCB1 (Hsa)
- Pklr (pyruvate kinase L/R): marker, IEP PMID:26394137
- Serpinc1 (serpin family C member 1): marker, IEP PMID:17283885
- Lcat (lecithin cholesterol acyltransferase): implicated, IDA PMID:12935429
- Apoa1 (apolipoprotein A1): marker, IEP PMID:23644946 | implicated via orthology, IEA based on APOA1 (Hsa)
- Creb3l3 (cAMP responsive element binding protein 3-like 3): implicated via orthology, IEA based on CREB3L3 (Hsa)
- Srebf1 (sterol regulatory element binding transcription factor 1): marker, IEP PMID:16741953; IEP PMID:26394137
- Hnf4a (hepatocyte nuclear factor 4, alpha): implicated via orthology, IEA based on HNF4A (Hsa)
- Vcam1 (vascular cell adhesion molecule 1): marker, IEP PMID:18159007
- Apoa5 (apolipoprotein A5): implicated via orthology, IEA based on APOA5 (Hsa) | marker, IEP PMID:16238453
- Rbp4 (retinol binding protein 4): marker via orthology, IEA based on RBP4 (Hsa)
- Ndufb6 (NADH:ubiquinone oxidoreductase subunit B6): marker, IEP PMID:20729114
- Alb (albumin): implicated, IAGP PMID:6468510
- Lipc (lipase C, hepatic type): marker via orthology, IEA based on LIPC (Hsa) | implicated, IDA PMID:12935429; IDA PMID:6480830; IDA PMID:7830494
- Ntm (neurotrimin): implicated via orthology, IEA based on NTM (Hsa)
- Cd40 (CD40 molecule): marker, IEP PMID:21574786 | implicated, IDA PMID:21574786
- Lipi (lipase I): implicated via orthology, IEA based on LIPI (Hsa)
- Crp (C-reactive protein): marker, IEP PMID:24308182
- Vldlr (very low density lipoprotein receptor): marker, IEP PMID:9507207
- Gpam (glycerol-3-phosphate acyltransferase, mitochondrial): marker, IEP PMID:26394137
- Trib1 (tribbles pseudokinase 1): implicated via orthology, IEA based on TRIB1 (Hsa)
- Ccl2 (C-C motif chemokine ligand 2): implicated via orthology, IEA based on CCL2 (Hsa)
- Txnip (thioredoxin interacting protein): implicated via orthology, IEA based on TXNIP (Hsa)
- Irf9 (interferon regulatory factor 9): marker, IEP PMID:32462510
- Gnb3 (G protein subunit beta 3): implicated via orthology, IEA based on GNB3 (Hsa)
- Scap (SREBF chaperone): marker, IEP PMID:16741953
- Tfpi (tissue factor pathway inhibitor): marker via orthology, IEA based on TFPI (Hsa)
- Il1b (interleukin 1 beta): marker via orthology, IEA based on IL1B (Hsa)
- Ldlrap1 (low density lipoprotein receptor adaptor protein 1): implicated via orthology, IEA based on LDLRAP1 (Hsa)
- Apoh (apolipoprotein H): marker via orthology, IEA based on APOH (Hsa)
- Pde5a (phosphodiesterase 5A): implicated, IMP PMID:18787522
- Abcb1a (ATP binding cassette subfamily B member 1A): implicated via orthology, IEA based on ABCB1 (Hsa)

Further genes annotated to more specific terms (20):
- Serpine1 (serpin family E member 1)
- Phka1 (phosphorylase kinase regulatory subunit alpha 1)
- Ppp1r17 (protein phosphatase 1, regulatory subunit 17)
- Abcg5 (ATP binding cassette subfamily G member 5)
- Ghr (growth hormone receptor)
- Pcsk9 (proprotein convertase subtilisin/kexin type 9)
- Gk (glycerol kinase)
- Gpihbp1 (glycosylphosphatidylinositol anchored high density lipoprotein binding protein 1)
- Pon2 (paraoxonase 2)
- Usf1 (upstream transcription factor 1)
- Tnfrsf1b (TNF receptor superfamily member 1B)
- Phka2 (phosphorylase kinase regulatory subunit alpha 2)
- Lmf1 (lipase maturation factor 1)
- Ephx2 (epoxide hydrolase 2)
- Phkb (phosphorylase kinase regulatory subunit beta)
- Thbd (thrombomodulin)
- Adrb2 (adrenoceptor beta 2)
- Vwf (von Willebrand factor)
- Phkg2 (phosphorylase kinase catalytic subunit gamma 2)
- Add1 (adducin 1)

Disease: familial hyperlipidemia
A lipid metabolism disease that is characterized by elevated levels of lipids in the blood.
Identifier: DOID:1168
Synonyms: familial hyperlipoproteinemia; hyperlipemia; hyperlipemias; hyperlipidaemia; hyperlipidemia; lipemia
Parent terms: is a lipid metabolism disorder; is a Dyslipidemias
Child terms with annotated genes: glycogen storage disease IX (4); familial chylomicronemia syndrome (4); hyperlipoproteinemia type V (1); familial combined hyperlipidemia (16); Hypercholesterolemia (19); Hypertriglyceridemia (1); Hyperlipoproteinemias (21)
